Organism: Homo sapiens
Source: Harmonizome dataset Kinase Library Serine Threonine Kinome Atlas
Set type: kinase
Association: substrate-kinase associations from high-thorughput phosphoproteomics data
Measurement: protein phosphorylation by PSPA

Genes (100):
- CAMSAP3 (calmodulin regulated spectrin associated protein family member 3)
- PERM1 (PPARGC1 and ESRR induced regulator, muscle 1)
- RIPOR1 (RHO family interacting cell polarization regulator 1)
- EPC1 (enhancer of polycomb 1)
- PKMYT1 (protein kinase, membrane associated tyrosine/threonine 1)
- N4BP3 (NEDD4 binding protein 3)
- CHAMP1 (chromosome alignment maintaining phosphoprotein 1)
- INPPL1 (inositol polyphosphate phosphatase like 1)
- KMT2D (lysine methyltransferase 2D)
- FMNL2 (formin like 2)
- PLEKHG5 (pleckstrin homology and RhoGEF domain containing G5)
- REPS1 (RALBP1 associated Eps domain containing 1)
- CBARP (CACN subunit beta associated regulatory protein)
- RCSD1 (RCSD domain containing 1)
- LARP1 (La ribonucleoprotein 1, translational regulator)
- LARP4 (La ribonucleoprotein 4)
- SEC24B (SEC24 homolog B, COPII component)
- CIC (capicua transcriptional repressor)
- MKI67 (marker of proliferation Ki-67)
- IRS2 (insulin receptor substrate 2)
- NPRL3 (NPR3 like, GATOR1 complex subunit)
- MED13 (mediator complex subunit 13)
- KMT2A (lysine methyltransferase 2A)
- MACF1 (microtubule actin crosslinking factor 1)
- PCLO (piccolo presynaptic cytomatrix protein)
- DOT1L (DOT1 like histone lysine methyltransferase)
- TEP1 (telomerase associated protein 1)
- CEP89 (centrosomal protein 89)
- CFAP97 (cilia and flagella associated protein 97)
- RBL1 (RB transcriptional corepressor like 1)
- RBL2 (RB transcriptional corepressor like 2)
- RSBN1L (round spermatid basic protein 1 like)
- KCNQ3 (potassium voltage-gated channel subfamily Q member 3)
- BCL11B (BCL11 transcription factor B)
- BEND5 (BEN domain containing 5)
- TGIF1 (TGFB induced factor homeobox 1)
- MINDY1 (MINDY lysine 48 deubiquitinase 1)
- BEST3 (bestrophin 3)
- ATF7IP (activating transcription factor 7 interacting protein)
- TANC2 (tetratricopeptide repeat, ankyrin repeat and coiled-coil containing 2)
- AHNAK (AHNAK nucleoprotein)
- PRKAG2 (protein kinase AMP-activated non-catalytic subunit gamma 2)
- BCL9L (BCL9 like)
- RAB11FIP5 (RAB11 family interacting protein 5)
- ZNF638 (zinc finger protein 638)
- LSP1 (lymphocyte specific protein 1)
- ZMYND8 (zinc finger MYND-type containing 8)
- CASKIN1 (CASK interacting protein 1)
- SAMD14 (sterile alpha motif domain containing 14)
- PTH1R (parathyroid hormone 1 receptor)
- RAD9A (RAD9 checkpoint clamp component A)
- KIAA0753 (KIAA0753)
- TMEM131 (transmembrane protein 131)
- NREP (neuronal regeneration related protein)
- PROSER3 (proline and serine rich 3)
- ATAD2 (ATPase family AAA domain containing 2)
- BUD13 (BUD13 spliceosome associated protein)
- PDXDC1 (pyridoxal dependent decarboxylase domain containing 1)
- FHDC1 (FH2 domain containing 1)
- RB1 (RB transcriptional corepressor 1)
- SRCAP (Snf2 related CREBBP activator protein)
- NFATC1 (nuclear factor of activated T cells 1)
- ZNF598 (zinc finger protein 598, E3 ubiquitin ligase)
- MAPT (microtubule associated protein tau)
- BCLAF1 (BCL2 associated transcription factor 1)
- PPP1R13L (protein phosphatase 1 regulatory subunit 13 like)
- ACACA (acetyl-CoA carboxylase alpha)
- KLHDC4 (kelch domain containing 4)
- MTX1 (metaxin 1)
- USP10 (ubiquitin specific peptidase 10)
- AGAP2 (ArfGAP with GTPase domain, ankyrin repeat and PH domain 2)
- DOCK5 (dedicator of cytokinesis 5)
- TH (tyrosine hydroxylase)
- USP36 (ubiquitin specific peptidase 36)
- GTSE1 (G2 and S-phase expressed 1)
- RSBN1 (round spermatid basic protein 1)
- DMWD (DM1 locus, WD repeat containing)
- MSL1 (MSL complex subunit 1)
- TSC2 (TSC complex subunit 2)
- MAST1 (microtubule associated serine/threonine kinase 1)
- MAST2 (microtubule associated serine/threonine kinase 2)
- MAST4 (microtubule associated serine/threonine kinase family member 4)
- RBFOX2 (RNA binding fox-1 homolog 2)
- RAVER1 (ribonucleoprotein, PTB binding 1)
- KANSL1 (KAT8 regulatory NSL complex subunit 1)
- WIZ (WIZ zinc finger)
- FLNC (filamin C)
- GRIP2 (glutamate receptor interacting protein 2)
- ZNF318 (zinc finger protein 318)
- IL4R (interleukin 4 receptor)
- RABGAP1 (RAB GTPase activating protein 1)
- GPATCH2L (G-patch domain containing 2 like)
- LSR (lipolysis stimulated lipoprotein receptor)
- ARHGEF6 (Rac/Cdc42 guanine nucleotide exchange factor 6)
- ITPKB (inositol-trisphosphate 3-kinase B)
- OGA (O-GlcNAcase)
- SYTL2 (synaptotagmin like 2)
- SVIL (supervillin)
- FOXO3 (forkhead box O3)
- NOP9 (NOP9 nucleolar protein)

Gene list: ERK2
mitogen-activated protein kinase 1. This gene encodes a member of the MAP kinase family. MAP kinases, also known as extracellular signal-regulated kinases (ERKs), act as an integration point for multiple biochemical signals, and are involved in a wide variety of cellular processes such as proliferation, differentiation, transcription regulation and development. The activation of this kinase requires its phosphorylation by upstream kinases. Upon activation, this kinase translocates to the nucleus of the stimulated cells, where it phosphorylates nuclear targets. One study also suggests that this protein acts as a transcriptional repressor independent of its kinase activity. The encoded protein has been identified as a moonlighting protein based on its ability to perform mechanistically distinct functions. Two alternatively spliced transcript variants encoding the same protein, but differing in the UTRs, have been reported for this gene. [provided by RefSeq, Jan 2014] (NCBI Entrez Gene Database, 5594)
